Gene list: BK-virus nephropathy
Species: Homo sapiens
Database: Enrichr library Rare Diseases AutoRIF Gene Lists
Set type: genes associated with a disease
Resource: https://amp.pharm.mssm.edu/geneshot/

Genes (158):
ABCG2, ABO, ACE, ACR, ACTB, ADM, AHR, ANG, APC, APOBEC3B, APOL1, ARC, ATG7, ATM, ATR, BABAM2, BCL2, BCR, BID, BORA, C3, C4B, C7, CAD, CASP3,
CAST, CAV1, CCL2, CCR2, CCR5, CD14, CD163, CD19, CD1C, CD28, CD3E, CD4, CD40, CD46, CD68, CHIA, CPE, CST3, CTF1, CXCL10, CXCL11, CXCL9, CXCR3, CXCR4, CYP2C19,
DAO, DHODH, DICER1, DPP4, DROSHA, DSP, EGF, EGFR, EIF4E, EIF4EBP1, ERAS, ESPN, ETS1, EVL, FAS, FGA, FGB, FGG, FOS, FOXP3, GAN, HAVCR1, HIF1A, HLA-A, HLA-B,
HLA-C, HLA-DRB1, HP, HRC, ICAM1, IFIH1, IFIT3, IFNG, IKBKB, IL18, IL2, IL21R, IL2RA, IL2RG, INHA, IRF9, JAK1, JAK3, KIR3DS1, KIT, KRT14, KRT7, LCN2, LCT, LTA,
LUM, MAL, MAL2, MCC, MICA, MKI67, MMP2, MTOR, MYBPC1, MYC, NF1, NFATC3, NFIC, NOTO, OPTN, PAX8, PBK, PDC, PDK1, PIGN, PML, POLI, PREP, RAB11A, RAB18,
REN, RIGI, RIOX2, SCT, SERPINB9, SERPINE1, SKI, SMAD3, SOCS1, SOCS3, SP1, SP100, SP6, SPR, SRF, SRL, STAT1, SUMO2, TAT, TEC, TF, TFE3, TG, TGFB2, TLR3,
TNF, TNFSF11, TP53, TTPA, UBC, UGCG, VPS33B, YY1
